Disease: neurodevelopmental disorder with spasticity, hypoplasia of the corpus callosum, and recurrent infections
Species: Homo sapiens
Database: Rat Genome Database disease ontology annotations
Description: An autosomal recessive intellectual developmental disorder that is characterized by global developmental delay apparent from infancy, failure to thrive with poor overall growth, delayed walking or inability to walk, and severe to profoundly impaired intellectual development with absent or poor speech, and that has material basis in homozygous mutation in the EIPR1 gene on chromosome 2p25.
Identifier: DOID:0081465
Parent terms: is a autosomal recessive intellectual developmental disorder
Evidence codes: IAGP association of genotype and phenotype

Genes annotated directly (1):
- EIPR1 (EARP complex and GARP complex interacting protein 1): IAGP from ClinVar; IAGP from OMIM; IAGP from ClinVar PMID:25741868
